Organism: Homo sapiens
Source: Harmonizome dataset PFOCR Pathway Figure Associations 2024
Set type: pathway
Association: protein-pathway associations extracted from figures in published literature
Measurement: association by literature curation

Genes (11):
STAT1, LRP5, RHOA, LRP6, CDC42, STAT3, GSK3B, CCL2, RAC1, CCL5, APC

Set: PMC10495745__F5
Activation of GPCR signaling pathway in macrophages (Pathway Figure Optical Character Recognition, )
Study: PMC10495745
Link: https://pfocr.wikipathways.org/figures/PMC10495745__F5.html
